Compounds and their targets, Probes & Drugs
Organism: Homo sapiens

Nelonemdaz: GRIN2B (antagonist)
NVP-AAM077: GRIN2B (antagonist); GRIN2A (antagonist)
S-deschloroketamine: GRIN2B (antagonist; biochemical pActivity 5.44)
EVT-101 FREE BASE: GRIN2B (antagonist; biochemical pActivity 7.77; cellular pActivity 7.92); GRIN1 (antagonist; drug target)
BZAD-01: GRIN2B (biochemical pActivity 7.33; cellular pActivity 7.14)
PD186858: GRIN2B (biochemical pActivity 8.25)
TCN 201: GRIN2B (cellular pActivity 4.3); GRIN1 (cellular pActivity 6.68); GRIN2A (cellular pActivity 6.53)
Zelquistinel: GRIN2B (cellular pActivity 5.01); GRIN2C (cellular pActivity 5.01)
PD179880: GRIN2B (cellular pActivity 5.94)
NP10679: GRIN2B (inhibitor; biochemical pActivity 7.64)
QNZ 46: GRIN2D (allosteric modulator; biochemical pActivity 5.45)
DQP-1105: GRIN2D (allosteric modulator; biochemical pActivity 5.57); GRIN2B (allosteric modulator; biochemical pActivity 6.95); GRIN2C (allosteric modulator; biochemical pActivity 8.15)
DQP 1105: GRIN2D (biochemical pActivity 5.57; cellular pActivity 5.57); GRIN2C (cellular pActivity 5.16)
PD169174: GRK2 (biochemical pActivity 4.06); GRK5 (covalent; biochemical pActivity 6.09)
Desmethylene Paroxetine (hydrochloride): GRK2 (biochemical pActivity 4.2)
METATEROL: GRK2 (biochemical pActivity 4.52); ADRB2 (biochemical pActivity 6.04)
PD169204: GRK2 (biochemical pActivity 4.64); GRK5 (covalent; biochemical pActivity 7.06)
PD169194: GRK2 (biochemical pActivity 4.72); GRK5 (covalent; biochemical pActivity 6.85)
PD169180: GRK2 (biochemical pActivity 4.77); GRK5 (covalent; biochemical pActivity 6.44)
D-Myo-Inositol-Hexasulphate: GRK2 (biochemical pActivity 4.87)
DETERENOL: GRK2 (biochemical pActivity 5.28); ADRB2 (biochemical pActivity 5.37)
BDBM50173306: GRK2 (biochemical pActivity 5.29; cellular pActivity 5.32); GRK5 (biochemical pActivity 4.4); ROCK1 (biochemical pActivity 7.08)
PD169188: GRK2 (biochemical pActivity 5.32); GRK5 (covalent; biochemical pActivity 8.07)
PD169200: GRK2 (biochemical pActivity 5.44); GRK5 (covalent; biochemical pActivity 7.82)
PD169196: GRK2 (biochemical pActivity 5.68); GRK5 (covalent; biochemical pActivity 6.11)
CCG-224406: GRK2 (biochemical pActivity 6.89; cellular pActivity 6.89)
GRK2-IN-1 (hydrochloride): GRK2 (biochemical pActivity 7.52); GRK1 (biochemical pActivity 4.06); GRK5 (biochemical pActivity 5.15)
GSK1379859A: GRK2 (inhibitor; biochemical pActivity 5.67)
GW837331X: GRK2 (inhibitor; biochemical pActivity 5.7); PLK3 (cellular pActivity 7.52); PLK1 (cellular pActivity 7.52)
CCG258747: GRK2 (inhibitor; biochemical pActivity 7.74)
BDBM50173323: GRK5 (biochemical pActivity 5.3); GRK2 (biochemical pActivity 6.92; cellular pActivity 6.66); ROCK1 (biochemical pActivity 7.08)
PEVONEDISTAT: GRK5 (biochemical pActivity 5.6); CA2 (biochemical pActivity 7.92); CSNK1A1 (biochemical pActivity 5.5)
GRL093-22: GRK5 (biochemical pActivity 7.22); GRK6 (cellular pActivity 7.4)
KR-39038: GRK5 (biochemical pActivity 7.7)
GRL018-21: GRK5 (biochemical pActivity 8.0); GRK6 (cellular pActivity 7.66)
PD169203: GRK5 (covalent; biochemical pActivity 4.92)
PD169172: GRK5 (covalent; biochemical pActivity 5.6)
PD169176: GRK5 (covalent; biochemical pActivity 6.13)
PD169178: GRK5 (covalent; biochemical pActivity 6.33)
PD169192: GRK5 (covalent; biochemical pActivity 6.35); GRK2 (biochemical pActivity 5.02)
